TG(16:1(9Z)/18:0/18:0)[iso3]
Homo sapiens, Harmonizome dataset HMDB Metabolites of Enzymes

Link: http://www.hmdb.ca/metabolites/HMDB05421
Set type: metabolite
Association: protein-metabolite associations by manual literature curation
Measurement: association by literature curation

Genes (30):
MOGAT3 MTTP PNLIPRP3 DGAT2 MGLL CPT1A LIPC LIPG GPAT3 LIPE PNLIPRP2 PNPLA4 PNPLA2 DGAT1 MOGAT1 LIPA PNPLA3 PLIN4 CPT2 PNLIPRP1 MOGAT2 LPL P4HB CEL LIPF
PLB1 APOC2 CES1 PNLIP CPT1B
